Gene list: TG(15:0/18:3(9Z,12Z,15Z)/20:4(5Z,8Z,11Z,14Z))
Species: Homo sapiens
Database: Harmonizome dataset HMDB Metabolites of Enzymes
Link: http://www.hmdb.ca/metabolites/HMDB43645
Set type: metabolite
Association: protein-metabolite associations by manual literature curation
Measurement: association by literature curation

Genes (34):
APOA1 APOA4 APOA5 APOB APOC3 APOE CD36 CEL CES1 CETP CPT1A CPT1B CPT2 DGAT1 DGAT2 LIPA LIPC LIPE LIPF LIPG LPL MGLL MOGAT1 MOGAT2 MOGAT3
MTTP P4HB PLB1 PNLIP PNLIPRP1 PNLIPRP2 PNPLA3 PNPLA4 SLC27A1
